Organism: Sus scrofa
Source: Gene Ontology annotations
Aspect: biological process
Evidence codes: IEA electronic annotation

Genes annotated directly: involved in, IEA (10):
WNT1 FAIM2 CD3E CEND1 SEMA4C EN1 HAP1 FOXC1 NEUROD1 PTF1A

Further genes annotated to more specific terms (18):
CLP1, COQ8B, DLL1, GRID2, HSPA5, KIF14, MDK, ME3, NAV2, NEUROD2, OGDH, PROX1, SEZ6L, SEZ6L2, TRNP1, UQCRQ, WHRN, ZNF365

GO term: cerebellum development
The process whose specific outcome is the progression of the cerebellum over time, from its formation to the mature structure. The cerebellum is the portion of the brain in the back of the head between the cerebrum and the pons. In mice, the cerebellum controls balance for walking and standing, modulates the force and range of movement and is involved in the learning of motor skills.
Identifier: GO:0021549
Parent terms: is a animal gross anatomical part developmental process; part of metencephalon development
Child terms with annotated genes: cerebellum morphogenesis (12); cerebellum maturation (1); cerebellar cortex development (19); cerebellum vasculature morphogenesis (1)
